Structure: aristal sensory neuron VP3
Species: Drosophila melanogaster
Database: Alliance of Genome Resources curated wild-type expression
Description: Adult unilateral thermosensory neuron with its sensory dendrite in an aristal sensillum and an axonal projection to antennal lobe glomerulus VP3 (Stocker et al., 1990; Alpert et al., 2020; Benton et al., 2025). It has large, elaborate sensory endings (Budelli et al., 2019). It is transiently activated by temperature decreases and transiently inhibited by temperature increases (Budelli et al., 2019). It expresses the cooling-specific Ir21a and the co-receptors Ir25a and Ir93a, with all three being required for sensitivity to cooling (Budelli et al., 2019). There are around 3-4 of these cells per hemisphere (Marin et al., 2020).
Identifier: FBbt:00007576
Synonyms: ArA; aristal neuron (VP3); cold aristal neuron; cold cell; cool aristal neuron; cool cell
Parent terms: is a neuron of aristal sensillum; is a unilateral antennal lobe receptor neuron

Genes expressed here (4):
- Ir25a (Ionotropic receptor 25a): (adult stage, immunohistochemistry) PMID:30654923
- brv1 (brivido-1): (adult stage, in situ reporter) PMID:21335241; (adult stage, in situ reporter) PMID:23925112
- Ir93a (Ionotropic receptor 93a): (adult stage, in situ reporter) PMID:28736172; (adult stage, immunohistochemistry) PMID:30654923
- Ir21a (Ionotropic receptor 21a): (adult stage, immunohistochemistry) PMID:30654923
